THROMBIN-ACTIVATABLE FIBRINOLYSIS INHIBITOR ACTIVATION PEPTIDE
Homo sapiens, Enrichr library GWAS Catalog 2025

Set type: genes mapped to variants associated with a trait
Resource: https://www.ebi.ac.uk/gwas

Genes (23):
AGBL1, ALX4, ANO3, ARPP21, BHLHE40, CD82, CPB2, CUL3, DENND1A, DOCK10, FIBIN, IGSF6, IRX5, IRX6, ITPR1, KBTBD8, KLHL25, LHX2, METTL9, OTOA, SLC5A12, SUCLG2, TSPAN18
